TIGD4 (tigger transposable element derived 4)
Homo sapiens, ChEA3 tissue library, pancreas

Content: genes co-expressed with the factor in samples of this tissue

Co-expressed genes (300):
THAP9, SOCS6, PRMT9, TRUB1, TRAPPC13, GTF3C3, ABHD10, BBS12, MBLAC2, ZNF709, FASTKD2, DNAJC27, HSPA14, BBS7, ZBED8L, KLHL15, XPO4, BBS10, RBM27, CMTR2, TRIM23, ASNSD1, ZNF510, TRPC1, POT1,
ELP2, ZFP1, WDR35, ZNF627, INTS2, SEC22A, SLC71A1, ORC3, TAF9B, CEBPZ, ZNF658B, MRPL35, MTX3, UTP15, RINT1, POLR1F, FBXO30, NOL11, YTHDC2, ATAD1, SPAST, IFT56, PSMD10, NAE1, FAM199X,
OSGEPL1, GFM2, RGS4, NANP, GPRASP3, RPRD1A, LTN1, NUP54, SRR, UBE2W, PM20D2, CCT8, ZNF23, ARK2N, USP45, WDR47, ABCA11P, ZBTB6, NME5, HOMER1, ZNF14, TENT4B, RIOK2, RP11-27I1.4, ZNF24,
RNF138, DDX20, AASDH, NUDT12, ZNF304, SELENOI, MTIF2, PPWD1, SHLD3, PSMC2, AIMP1, MARCHF7, ZNF30, TRMT11, ZFP30, CCNT1, ZNF81, GCFC2, FAM169A, CCNC, ETNK1, PIK3R4, MATR3, TRIM37, ACTR6,
STXBP3, COPS3, ZNF155, ZNF57, UBA3, ZBED8, HBS1L, HSPA4, RAD17, SMAD5, ANKRD31, PPP4R2, FBXO33, GPHRB, ALG10B, HNRNPC, TMEM38B, GNPDA2, PIGK, ZNF140, DENND5B, SNX13, LRRC40, PPP2CA, MTREX,
EFCAB7, POLK, NAA35, HELQ, GDF9, GIN1, RBM18, TIGD6, ARMCX5, GOLT1B, HSF2, GPBP1, TSLIG2, ZNF420, VMA21, PMS1, IFT70B, ABRAXAS2, DCUN1D4, LMBR1, OAT, ZSCAN21, SRSF3, GTF3C4, MSANTD4,
TMEM68, FPGT, ZNF180, ZNF17, ZNF615, TTC13, ZFP28, DDX50, LIN7C, MFSD8, USP51, CBFB, LCORL, MED23, SLC9A6, ZNF25, RBM45, ZNF235, PDHX, SLC30A9, SOCS4, GFM1, GPRASP2, LYSMD3, DNAJA2,
MRPL50, ZNF227, TMEM170B, RAB2A, MDH1, CDKL3, RIMOC1, ETF1, NUDT21, PRPF39, THAP5, PLAA, ARSK, THNSL1, CAAP1, ABHD17B, DDX1, NUP133, PPP1CB, PTPDC1, SIKE1, HSPA9, MBTPS2, TAF7, ARL14EP,
RPS6KB1, EXOSC9, POLR2B, THUMPD3, C5orf24, ZNF670, RLIM, RGS22, ATG5, ZNF613, GPHRA, SLC25A12, ZNF449, PI4K2B, MANEA, MATCAP2, SLC25A46, SAR1A, TYW2, MOB4, C1GALT1C1, FASTKD3, SCAMP1, ATP5F1A, TMEM167A,
MYNN, FBXO38, RNF14, ZNF177, MAP10, AGPAT5, TRA2B, CRYZ, TNPO1, WDCP, GHITM, TCEA1, SERINC1, FBXO28, CCDC117, MRPL39, PCMT1, BTBD8, UBR3, LRRC49, SCML2, TRAPPC8, FOXN2, TSN, KLHL12,
CAPN7, CDC23, CCDC121, UFL1, TIPRL, ZFYVE16, KIF3A, PEX3, ZFP2, ZZZ3, TAS2R19, MIGA1, TFAM, ERI2, BLTP3B, CEP44, HDAC8, HSPA13, SAMTOR, GTPBP10, TYW3, DHX40, TSNAX, ARL6, IFT70A,
SRP9, POC5, PPP2R1B, APTX, ZMPSTE24, MKLN1, ORC5, RNMT, MRPS30, ERCC8, DDHD2, EXOC2, TRMT10C, STRAP, ZFR, ATP5PB, ZCCHC10, RTTN, CAND1, ZBTB33, MTERF1, YAE1, STXBP5L, QRSL1, DNM1L
